Organism: Homo sapiens
Source: Harmonizome dataset COMPARTMENTS Curated Protein Localization Evidence Scores
Set type: cellular component
Association: protein-cellular component associations by integrating evidence from manual literature curation
Measurement: association by literature curation

Genes (14):
PSMD9 PSMD14 PSMD2 PSMD1 PSMD7 PSMD8 PSMD12 PSMD13 PSMD10 PSMD4 PSMD3 PSMD11 PSMC1 PSMC5

Gene set: proteasome regulatory particle
A multisubunit complex, which caps one or both ends of the proteasome core complex. This complex recognizes and unfolds ubiquitinated proteins, and translocates them to the proteasome core complex. (Gene Ontology, GO_0005838)
